Organism: Rattus norvegicus
Source: Alliance of Genome Resources disease annotations
Evidence codes: IEA electronic annotation

Associated genes (1):
- Rbm8a (RNA binding motif protein 8A): implicated via orthology, IEA based on RBM8A (Hsa)

Disease: thrombocytopenia-absent radius syndrome
A chromosomal deletion syndrome that is characterized by absence of the radius bone and platelet deficiency and bilateral absence of the radii with the presence of both thumbs and generally transient thrombocytopenia (less than 50 platelets/nL) and that has material basis in compound heterozygosity for a rare null mutation involving the RBM8A gene on chromosome 1q12 on 1 allele and 1 of 2 low-frequency noncoding single-nucleotide polymorphisms in RBM8A on the other.
Identifier: DOID:14699
Synonyms: absent radii and thrombocytopenia; chromosome 1q21.1 deletion syndrome, 200-Kb; radial aplasia-amegakaryocytic thrombocytopenia; radial aplasia-thrombocytopenia syndrome; TAR; TAR syndrome
Parent terms: is a autosomal recessive disease; is a chromosomal deletion syndrome; is a thrombocytopenia; is a Congenital Upper Extremity Deformities
